Transcription factor: Ar (androgen receptor) (part 2 of 4)
Species: Mus musculus
Database: UniBind robust binding sites
Method: ChIP-seq peaks with a well-placed motif match, within 1000 bases of a transcription start site; from most of the collection's experiments

Genes with a site, most supported first, continued:
Gm37115, Rc3h1, Klhl20, Suco, Mir199a-2, Dnm3os, Prrc2c, Sft2d2, Styxl2, Tada1, Gm37748, Nos1ap, F11r, Dusp23, ENSMUSG00000102603, Kmo, ENSMUSG00000101746, Hnrnpu, Coq8a, Pycr2, Cnih3, Fbxo28, ENSMUSG00000102234, Esrrg, Smyd2,
Flvcr1, ENSMUSG00000097845, ENSMUSG00000095504, ENSMUSG00000103867, Rmnd1, Dcph1, Fbxo5, Mtrf1l, Cnksr3, Lats1, Phactr2, Adgrg6, Nhsl1, Perp, ENSMUSG00000111950, Gm8767, Hint3, Nt5dc1, Tube1, Fam229b, Mfsd4b3-ps, Rpf2, Gtf3c6, ENSMUSG00000065870, Snord3a,
Cdk19, ENSMUSG00000038491, Cep57l1, Sesn1, Pdss2, Atg5, Prep, Gprc6a, Nus1, LOC100504180, Gcc2, Gm18042, Cdh23, Slc29a3, ENSMUSG00000104762, Gm48086, Eif4ebp2, Ppa1, Vps26a, Gm32255, Gm7594, ENSMUSG00000111941, Tfam, Specc1l, Lrrc75b,
Prmt2, Gm10787, Pofut2, Gm10941, Aire, Gm47992, Cirbp, Mob3a, Izumo4, Oaz1, Timm13, Dohh, Mir6913, Gna11, AU041133, ENSMUSG00000112084, Gm40723, ENSMUSG00000111514, Tcp11l2, Mterf2, Pwp1, Slc5a8, Nedd1, Hal, 2310039L15Rik,
Nudt4, Gm33543, Btg1, Atp2b1, ENSMUSG00000055108, ENSMUSG00000090665, Cep290, Tmtc3, Gm36283, Zdhhc17, Krr1, Tbc1d15, Gm10936, Gm47009, Tmbim4, Msrb3, ENSMUSG00000086522, D930020B18Rik, ENSMUSG00000112417, Gm36208, Atp23, Shmt2, Rdh7, Pan2, Pmel,
Pym1, ENSMUSG00000081208, Sfi1, Gm12735, Rnf215, Nudcd3, A730071L15Rik, Ogdh, Ppia, 4933427E13Rik, Ppp4r3b, ENSMUSG00000086725, Acyp2, Asb3, Erlec1, Gm12107, Trim7, Cnot6, Rnf130, Mgat4b, Canx, Hnrnph1, ENSMUSG00000072982, Clk4, Msantd5l,
Phykpl, Rmnd5b, Trappc2b, Jade2, Ube2b, Gm12204, Ppp2ca, ENSMUSG00000093006, Gm12207, Gm11188, Uqcrq, Slc22a4, Hint1, Gm12249, Gm12247, Cnot8, Zfp692, Or2ak6, Nt5m, 4930412M03Rik, Tom1l2, Drc3, Drg2, Usp22, Aldh3a2,
Gm45605, Ulk2, Gm12276, ENSMUSG00000082256, Map2k4, Tmem238l, Glp2r, Kdm6bos, Mpdu1, Mir1934, Eif4a1, Tnfsf13, Plscr3, Mir7115, Gm57849, Or3a15-ps1, Cluh, Mir6926, Crk, Rph3al, Vps53, Abr, Ssh2, Git1, Dhrs13,
Dhrs13os, Nek8, Mir7653, Bltp2, Tmem97, Rnf135, Pex12, Tada2a, Usp32, Bcas3, Tubd1, Rps6kb1, Dhx40, Pctp, Hlf, Spag9, Itga3, ENSMUSG00000078706, Sp2, ENSMUSG00000084936, Pip4k2b, Mir8102, Grb7, Zpbp2, Krt35,
Acly, Cnp, Ghdc, Plekhh3, Psme3, Dhx8, Dusp3, Cfap97d1, Mpp3, Map3k14, ENSMUSG00000078635, ENSMUSG00000099681, Gm9910, Ddx42, Ccdc47, Snord104, Gm22711, ENSMUSG00000105884, Smurf2, ENSMUSG00000099125, ENSMUSG00000086733, Kcnj2, 4732490B19Rik, Rpl38, Tmem94,
Caskin2, Erln, Trim65, Acox1, Ten1, ENSMUSG00000098792, Sec14l1, Pgs1, Card14, Rnf213, Tepsin, Ndufaf8, Alyref, Anapc11, Pcyt2, Qtgal, Rab10os, Ttc32, Rdh14, Ddx1, Gm36495, Gm49326, Gm20535, Trappc12, ENSMUSG00000092931,
Gm18025, Ahr, Gm48236, Agr2, Arl4a, Dock4, Zfp277, ENSMUSG00000114166, Strn3, Brms1l, Mipol1, Prps1l3, Rpl21-ps3, Mia2, ENSMUSG00000084660, Gm47515, Dnaaf2, 9330151L19Rik, Gm49383, Klhdc2, Nemf, Arf6, ENSMUSG00000052673, Atl1, Map4k5,
Daam1, Jkamp, L3hypdh, Sgpp1, Pals1, ENSMUSG00000088822, Pigh, 9430078K24Rik, 1700052I22Rik, Srsf5, ENSMUSG00000112880, Zfyve1, Acot2, Acot1, Abcd4, D030025P21Rik, Dlst, Irf2bpl, Cipc, Gm48806, 3300002A11Rik, Efcab11, Tdp1, Gm47201, Serpina1f,
Serpina3i, Wdr20, Gm26912, Tecpr2, Cinp, Rcor1, Cdc42bpb, Trmt61a, Atp5mj, ENSMUSG00000094134, ENSMUSG00000095571, Ighv5-18, Zfp386, Net1, ENSMUSG00000053499, Gm48375, Gpx5, H4c8, Gm11335, H2bc6, ENSMUSG00000080741, Aldh5a1, ENSMUSG00000086448, Mrs2, Prl3c1,
Uqcrfs1, Gmds, ENSMUSG00000113965, ENSMUSG00000085770, Gm48706, ENSMUSG00000100022, Dsp, ENSMUSG00000103789, Gm47061, Gcnt2, Edn1, Tbc1d7, Gm47805, ENSMUSG00000113553, 5033430I15Rik, Atxn1, Nhlrc1, Rnf144b, Fgd3, Fbxw17, Spin1, Gm32834, Sptlc1, Gm43262, Rnf44,
Lman2, Tmed9, Ddx46, Slc25a48, Smad5, ENSMUSG00000098328, ENSMUSG00000098614, ENSMUSG00000098732, Ubqln1, Hnrnpk, Rmi1, Gm47918, Isca1, ENSMUSG00000089875, Gm35333, ENSMUSG00000114663, Gm48812, Gm47602, Zfp759, Zfp729b, Irx2, ENSMUSG00000093587, Gm5626, Cast, Rhobtb3,
Homer1, Ap3b1, Gm9776, Enc1, Ptcd2, Mrps27, ENSMUSG00000051723, Gtf2h2, Marveld2, Cdk7, Slc30a5, ENSMUSG00000047643, Srek1, Nln, Sgtb, Adamts6, Zswim6, Gm30747, Depdc1b, ENSMUSG00000090358, ENSMUSG00000098836, ENSMUSG00000099323, Il6st, Gm47558, Emb,
Hmgcs1, Gm3727, Acox2, Cep15, Gm49355, Ecd, Fam149b, Chchd1, ENSMUSG00000097577, Zfp503, ENSMUSG00000114503, Gm50467, Tkt, Uqcc5, Nt5dc2, Eaf1, Mettl6, Dph3, Oxnad1, Msmb, Glud1, Shld2, Gm49125, Gm10371, Gm49132,
Gm8353, Atg14, ENSMUSG00000115571, Rnase10, Rnase13, Or5au1, Chd8, Tox4, Rab2b, Mrpl52, Prmt5, Cryl1, Ift88, Nup58, Wdfy2, Mir8098, Ccdc25, Chmp7, ENSMUSG00000106195, Gm49295, Lpar6, Gm49131, Itm2b, Sucla2, Tsc22d1,
Gm30246, Wbp4, Sugt1, Tcstv-ps6, Gm25133, Klf5, Gm18580, Rap2a, Gm28932, Oxct1, ENSMUSG00000087221, Rpl37, Gm49296, Sema5a, Snhg18, Pabpc1, Ubr5, Gm49312, Oxr1, Emc2, Gm10373, Utp23, 9130401M01Rik, Fbxo32, Gm15943,
Fam91a1, Gm17035, ENSMUSG00000100880, Ly6g2, Gfus, Cyc1, Hsf1, Bop1, Tonsl, Gm22107, Myh9, Lgals1, Gcat, Cby1, Fam227a, Sun2, Gm16576, ENSMUSG00000116125, Atf4, Tnrc6b, Xpnpep3, St13, Xrcc6, Desi1, A4galt,
Mir1249, Ttc38, Pim3, Plxnb2, Sbf1, Sco2, Syt10, Pus7l, Irak4, D030018L15Rik, Gm49506, Pfkm, Kansl2, Ddx23, Lmbr1l, Bcdin3d, ENSMUSG00000100084, Tfcp2, 1110013H19Rik, Dazap2, ENSMUSG00000097093, Cela1, Pcbp2, Map3k12, Gm4544,
ENSMUSG00000093262, Glis2, Hmox2, Alg1, Gm26159, Socs1, Txndc11, Dnm1l, Gm53024, Gm49595, Gnb1l, Rtl10, Klhl24, Cyp2ab1, Dvl3, Gm16618, Eif4g1, Ehhadh, Gm49607, Tra2b, Gm49516, Rtp2, Gm31583, P3h2, Ccdc50,
Atp13a5, Lrrc15, Atp13a3, Gm15703, Ncbp2, Ncbp2as2, Wdr53, Fbxo45, Tnk2, Rubcn, Fyttd1, Ccdc14, ENSMUSG00000086324, Gm23080, Iqcb1, Eaf2, Hcls1, Cox17, ENSMUSG00000095464, ENSMUSG00000093134, Zdhhc23, Usf3, Ift57, Nfkbiz, Pcnp,
Senp7, Nit2, ENSMUSG00000097876, Gm49660, Nrip1, Gm37063, Usp16, Map3k7cl, Scaf4, Synj1, Mir6367, Ifngr2, 1810053B23Rik, Brwd1, ENSMUSG00000117289, Igsf5, Gm49948, Fam3b, C2cd2, Gm41517, Tagap, Gm37332, Sod2, Fam120b, Tbp,
Psmb1, Zfp54, Srrm2, Elob, Abca3, Abca17, E4f1, Tekt4, Jmjd8, Rab40c, Gm16278, Capn15, Luc7l, Atp6v0e, Crebrf, Bak1, Ip6k3, Clpsl2, Mapk14, ENSMUSG00000117575, Gm22327, Gm50018, ENSMUSG00000118295, Gm50455, Cbs,
Brd4, Akap8, Wiz, Zfp871, ENSMUSG00000091968, ENSMUSG00000092512, AA388235, Ly6g5c, 2300002M23Rik, ENSMUSG00000092277, Cd2ap, Slc25a27, Cyp39a1, Supt3, Drc5, Hsp90ab1, Klc4, Tbcc, Tbc1d5, Yju2, Gm16712, Sh3gl1, Lrg1, Fbxl17, Pja2,
ENSMUSG00000117335, Gm49871, Rab12, Lama1, ENSMUSG00000073374, ENSMUSG00000097282, Gm9320, Ypel5, Memo1, Cdc42ep3, Srsf7, Ttc39d, Gm19696, Ttc7, 4833418N02Rik, Gm1976, Bambi, Map3k8, 4833419F23Rik, Gm50096, Zfp438, Gm50069, Gm24924, Kctd1, Dsc2,
Trappc8, Ino80c, Galnt1, ENSMUSG00000114511, Wdr36, Apc, Gm10548, Srp19, Egr1, Hspa9, Gm50144, Ube2d2a, Cystm1, Fchsd1, Rnf14, Gm15333, ENSMUSG00000118117, Npy6r, Gm18652, ENSMUSG00000098284, Cdo1, Gm27026, Gm18739, Slc27a6, Isoc1,
Dctn4, Hmgxb3, Slc26a2, Gm36368, 2700046A07Rik, Malt1, Zfp532, ENSMUSG00000117992, Ptpn2, Rnmt, Mims1, Tcf4, Rab27b, Smad4, Gm17943, Cfap53, Pias2, Ctdp1, Gm30889, ENSMUSG00000118060, Cpt1a, Chka, Ndufs8, Acy3, Gm16312,
Ccs, Ccdc87, Fosl1, Snx15, Sf1, ENSMUSG00000079467, Chrm1, 9830166K06Rik, Slc3a2, Gm25855, ENSMUSG00000108414, Tmem223, Bscl2, Ganab, Mta2, Gm50321, Fth1, Patl1, Dtx4, ENSMUSG00000086213, Gcnt1, Ostf1, Nmrk1, ENSMUSG00000053279, Zfand5,
1110059E24Rik, Abhd17b, Pabir1, Kank1, Pum3, Gm26942, Uhrf2, Cstf2t, Sgms1os1, Papss2, Pten, Rnls, Ch25h, Gm26902, Gm50140, Pcgf5, Hectd2, Ppp1r3c, Cpeb3, Kif11, Fra10ac1, Noc3l, Tbc1d12, Gm50323, Mir5114,
Pax2, Btrc, Armh3, 4930505N22Rik, Stn1, Sfr1, Pdcd4, Gfra1, Pdzd8, Sfxn4, Grk5, Csf2ra, Nmt2, Dclre1c, Cdnf, Msantd7, Hspa14, Fam107b, Gm13191, ENSMUSG00000118578, Gm13219, ENSMUSG00000102196, Rbm17, Gm37255, Commd3,
Gm13377, Arrdc1, Tubb4b, Tprn, ENSMUSG00000118473, Lcn5, Camsap1, Gpsm1, Cercam, ENSMUSG00000039798, Odf2, Pkn3, Sh3glb2, Pomt1, ENSMUSG00000086216, Mir3154, Mir199b, Ciz1, Gm23369, Ak1, ENSMUSG00000093138, Psmd5, Ptgs1, Mir5128, Golga1,
Scai, Qtman, Orc4, Mbd5, Upp2, Tanc1, Slc38a11, Mir6337, Gm49462, ENSMUSG00000116244, Gm13746, Atp5mc3, Hoxd9, Gm28793, Ctnnd1, Fnbp4, Acp2, ENSMUSG00000086206, Arfgap2, Cstpp1, Tspan18, Api5, Gm13793, Gm10800, Commd9,
Ehf, Caprin1, Cstf3, Arl14ep, Slc12a6, Rasgrp1, Ccdc9b, Chac1, Cdan1, AV039307, Ttbk2, Mfap1b, ENSMUSG00000087017, Sqor, ENSMUSG00000098024, Gm14212, Trpm7, Snrnp200, 1810024B03Rik, Zfp661, Bcl2l11, Morrbid, Gm14011, Zc3h6, Gm10762,
Mrps26, 4930473A02Rik, Ap5s1, Btbd3, Ndufaf5, Esf1, Dstn, Slc24a3, Pygb, Fam110a, 1700030C14Rik, Pdrg1, Tspyl3, Zfp341, ENSMUSG00000097602, Gss, ENSMUSG00000085010, Nfs1, Romo1, Rab5if, 5430405H02Rik, Mybl2, ENSMUSG00000096635, Tnnc2, Snx21,
Gm14268, Kcnb1, 1110018N20Rik, Rnf114, Tshz2, AY702102, Vapb, Psma7, Ss18l1, Tpd52l2, Gm16337, Armc1, Slc7a14, Pik3ca, ENSMUSG00000106584, Ankrd50, ENSMUSG00000105674, 4930577N17Rik, Elf2, Gm37261, Foxo1, Gm20402, Exosc8, Alg5, Spart,
Commd2, Selenot, Arhgef26, Miso1, Slc33a1, Ccnl1, Gm37305, Gm36973, Gfm1, Serpini1, Pdcd10, Fstl5, Fnip2, 4930589L23Rik, Ppid, Gm42476, ENSMUSG00000102595, Fhdc1, Mir466k, Hdgf, Mettl25b, Isg20l2, Mir1905, Rab25, Khdc4,
Gm43714, Shc1, Tpm3, Dennd4b, S100a13, S100a1, S100a16, Gm37913, Rorc, Psmd4, Mcl1, Mrps21, C920021L13Rik, BC028528, Gm43075, Notch2, Hmgcs2, Zfp697, Gm22341, ENSMUSG00000085244, Gdap2, Wdr3, Csde1, Ptpn22, ENSMUSG00000104973,
Gm24223, Capza1, Gnai3, Atxn7l2, Gm43099, Gpsm2, Prmt6, ENSMUSG00000105509, Tlcd4, ENSMUSG00000104902, Cnn3, Mettl14, Snora24, ENSMUSG00000104960, Gm43011, Rpl34, Gm42997, Gm43349, Tet2, Gm42567, ENSMUSG00000104710, Ppp3ca, 0610031O16Rik, Rap1gds1, Kyat3,
Mcoln2, Ctbs, Rpf1, Gipc2, ENSMUSG00000097293, ENSMUSG00000086708, Zranb2, ENSMUSG00000105834, 1810013D15Rik, Cth, Srsf11, Rps20, Gm24016, Bpnt2, Sdcbp, Plekhf2, Virma, Cdh17, Triqk, Ripk2, Parail, Rmdn1, Mms22l, Ufl1, Bach2,
Ube2j1, 4933421O10Rik, Tzmp1, Topors, Aptx, Myorg, Dnajb5, Unc13b, Tln1, Creb3, Gne, ENSMUSG00000088892, Ncbp1, Tstd2, Tgfbr1, Nr4a3, ENSMUSG00000096476, Nipsnap3b, Klf4, Gm12520, Ptpn3, D630039A03Rik, Dnajc25, ENSMUSG00000092345, Ugcg,
Hsdl2, Slc31a2, ENSMUSG00000096713, Gm11212, Orm3, Tle1, C630043F03Rik, Lurap1l, Zdhhc21, Ttc39b, Cyp2j7-ps3, Atg4c, Alg6, Raver2, 0610043K17Rik, Yipf1, Cpt2, Zfyve9, Mir761, Faf1, Slc5a9, Cyp4a30b, Gm12951, Ipp, Ccdc163,
Mmachc, Best4-ps, ENSMUSG00000095676, ENSMUSG00000094405, ENSMUSG00000108127, Cdc20, Ppih, Hivep3, Foxo6os, Ctps1, Exo5, Trit1, Pabpc4, Rhbdl2, Mycbp, 5730409E04Rik, Sfpq, Zmym6, Gjb3, ENSMUSG00000087575, Zbtb8a, Pef1, Rpa2, Hmgn2, Ncmap,
Ifnlr1, Pnrc2, Zfp46, C1qb, C1qc, Usp48, Micos10, 4933427I22Rik, Dhrs3, Gm13245, Gm16188, Espn, Tprg1l, Atad3a, Atad3aos, Mrpl20, Sdf4, B3galt6, Gm16008, Plekhn1, Noc2l, Gm17091, Speer4d, Gnai1, Napepld,
Kmt2e, Pus7, Crygn, Actr3b, Paxip1, Ube3c, Mpv17, Eif2b4, Snx17, Gm10463, Gm43851, ENSMUSG00000106896, Poln, Haus3, Add1, Mir7036b, Nop14, Grk4, Tada2b, Bod1l, Mir6414, Qdpr, Gm42772, ENSMUSG00000095857, Rbpj,
Arap2, 5830416I19Rik, Limch1, Gm43698, Atp10d, 1700071G01Rik, Chic2, ENSMUSG00000107061, Ppat, Paics, Srp72, Ythdc1, Sult1b1, Rufy3, Mob1b, Ankrd17, Gm43085, Gm42530, Parm1, G3bp2, Nup54, Bmp2k, Gm9484, Prkg2, ENSMUSG00000089809,
Hnrnpd, Sec31a, Cops4, ENSMUSG00000087786, Aff1, Cdc7, Glmn, Rpap2, Rpl5, Slc49a3, P2rx2, Crybb1, Sart3, Ssh1, ENSMUSG00000086302, Git2, Coq5, Triap1, Gatc, Gm14508, Suds3, Fbxw8, Sdsl, Slc8b1, Atxn2,
Fam216a, Gpn3, P2rx7, Gm43133, Clip1, Mir7032, Mphosph9, Mtrfr, Ubc, Gm10382, Zfp11, Vkorc1l1, Gusb, Crcp, ENSMUSG00000106570, Gm28616, Gm42626, Gtf2i, Eif4h, Wbscr25, Bud23, Dnajc30, Pom121, Vgf, Gm43012,
Nyap1, Micall2, Mir7038, Wipi2, Tnrc18, ENSMUSG00000097559, Rbak, Baiap2l1, Dmrt1i, Trrap, Rnf6, Usp12, Gsx1, Katnal1, Hmgb1, Gm24105, ENSMUSG00000105790, Fry, ENSMUSG00000097321, Pdk4, Slc25a13, C1galt1, Tmem106b, Lsm8, ENSMUSG00000106874,
Pot1a, Rbm28, ENSMUSG00000107012, Copg2, ENSMUSG00000085321, Gm43154, Fmc1, Sval2, Arhgef5, Gm44731, Zfp398, Tmem176a, Tmem176b, ENSMUSG00000108236, Hnrnpa2b1, Cbx3, Hoxa11, ENSMUSG00000086427, ENSMUSG00000098435, ENSMUSG00000098717, ENSMUSG00000098969, Hibadh, Gm24355, 9130019P16Rik, Mturn,
Gm28402, Gm44185, Ppm1k, Herc6, Gm43905, Tigd2, Prdm5, ENSMUSG00000085689, Igkv4-74, Rmnd5a, St3gal5, ENSMUSG00000107440, Pole4, Gm43890, Exoc6b, Snrpg, Pcyox1, Gfpt1, Gm44418, Prokr1, Mgll, ENSMUSG00000097730, Gm44005, Gm45217, Eogt,
Gm44065, Shq1, Crbn, Bhlhe40, 0610040F04Rik, Cav3, Gt(ROSA)26Sor, Gm43928, Zfand4, ENSMUSG00000093105, Bms1, Rad52, ENSMUSG00000097831, Kdm5a, Gm4651, Lpcat3, Ptpn6, Cdca3, Usp5, Ptms, Chd4, Mir7045, Nop2, Tspan9, Styk1,
Emp1, Slco1a7, Gm31108, Gm23498, Bhlhe41, Sinhcaf, ENSMUSG00000085355, Eps8l1, Brsk1, Isoc2a, Zfp784, Epn1, Zfp787, Gm20715, Zfp324, Kat6b-ps2, Fbxo46, Coq8b, Pld3, 2310022A10Rik, Akt2, Fcgbpl1, Actn4, Yif1b, Ppp1r14a,
Dpf1, Sipa1l3, Zfp568, 1700020L13Rik, Wdr62, Lsr, Fam187b, Hpn, Scgb1b3, Gm12758, ENSMUSG00000086526, Slc7a9, Ccne1, 1600014C10Rik, Plekhf1, 1700028J19Rik, 2410002F23Rik, Gm28496, Emc10, Garin5a, ENSMUSG00000074141, ENSMUSG00000109111, Rpl13a, Trpm4, Ftl1,
ENSMUSG00000110350, Sphk2, Rpl18, Tph1, Gtf2h1, Hps5, Mrgpra9, Nav2, Tubgcp5, E030018B13Rik, Klf13, Asb7, Lins1, ENSMUSG00000108846, Mef2a, Gm36633, 1700011C11Rik, Rgma, ENSMUSG00000108460, Ap3s2, ENSMUSG00000097699, Zfp592, Gm44899, Gm45222, ENSMUSG00000055446,
Snord15a, Gm15635, Spcs2, Pgm2l1, Gm34821, Coa4, P2ry2, ENSMUSG00000073985, Nup98, ENSMUSG00000098399, Mrpl17, Rpl27a, Tmem41b, ENSMUSG00000099803, Eif4g2, Zbed5-ps, Rassf10, Btbd10, Gm45614, Rras2, Nucb2, Rps15a, Acsm5, Acsm3, Uqcrc2,
Gm45112, Gm15774, ENSMUSG00000108697, Cog7, Gm44987, Lcmt1, Eif3c, Tlcd3b, Pagr1a, Pagr1b, Gm18561, Gm44940, Sephs2, Gm44729, Srcap, 1700008J07Rik, Zfp668, Bag3, Sec23ip, Gm44672, Gm44625, Acadsb, Ikzf5, Abraxas2, Zranb1,
ENSMUSG00000110026, Edrf1, Mir1962, Gm9358, Ifitm1, Rassf7, Chid1, Mob2, Lsp1, Tssc4, Kcnq1, ENSMUSG00000099151, Gm44732, Nap1l4, Osbpl5, Nadsyn1, Ccnd1, Fcor, Gm39121, Map2k7, ENSMUSG00000109055, Gm44784, Gm44956, ENSMUSG00000108847, Ing1,
Ankrd10, Mir7238, Spaca7b, Lamp1, Cln8, Agpat5, Defb1, Mrps31, Smim19, Slc20a2, Polb, Kat6a, Gm45555, ENSMUSG00000109237, Tacc1, Letm2, ENSMUSG00000043794, Nsd3, Rnf170, Hook3, Gm45692, Erlin2, Dlc1, Fgf20, Micu3,
Mir7666, Tlr3, Ufsp2, Cfap96, Slc25a4, Cenpu, Stox2, ENSMUSG00000110624, Spcs3, Hpgd, Clcn3, ENSMUSG00000045746, Nek1, Gm25275, Gm22018, Zfp964, Zfp869, Uba52, Isyna1, Arrdc2, Gm10654, Nr2f6, Bst2, Colgalt1, Rab8a,
Gm16091, Eps15l1, Gm45779, Smad1, Otud4, Smarca5, Gab1, ENSMUSG00000109587, ENSMUSG00000110580, Ddx39a, Rfx1, C330011M18Rik, D8Ertd738e, Mri1, G430095P16Rik, Calr, ENSMUSG00000087685, Syce2, Vps35, Orc6, ENSMUSG00000098534, Brd7, Nod2, Tox3, Gm6658,
Rbl2, Bbs2, Ccl17, Dok4, Setd6, Got2, Nae1, Ca7, Cbfb, Lrrc36, Hsd11b2, Psmb10, Pdf, Terf2, Mir7075, Psmd7, Zfhx3, Gm38318, Hp, Mtss2, Gm53030, Mon1b, Osgin1, Fbxo31, Banp,
Gm27011, Piezo1, ENSMUSG00000065915, Chmp1a, Spata33, Gm45856, ENSMUSG00000090118, Tsnax, Irf2bp2, Gm11168, Endod1, Vstm5, Med17, Cep295, Zfp558, Zfp317, Zfp426, Cdc37, Smarca4, Prkcsh, Odad3, Acp5, Dpy19l1, Gm47772, Septin7,
Vps26b, Ncapd3, Snx19, ENSMUSG00000111109, ENSMUSG00000097701, Dcps, Chek1, Stt3a, Gm26787, Sc5d, Arhgef12, Tlcd5, Trim29, Thy1, H2ax, ENSMUSG00000105072, Gm48853, Gm47231, Arcn1, Ift46, Ube4a, Tmprss4, Mir7086, Tmprss13, Bud13,
ENSMUSG00000111117, Gm5617, Rbm7, Rdx, Ddx10, Npat, Idh3a, Fbxo22, Gm37842, Hmg20a, Peak1, Gm47175, Snx33, Stoml1, Nptn, Parp6, Dpp8, Mtfmt, Csnk1g1, Ppib, Snx22, Lactb, Myo1e, Sltm, Rfx7,
4930509E16Rik, Gm37955, Gm38215, Eef1a1, Senp6, Phip, Gm39384, Gm36927, Gm48832, Gm22830, Ube3d, Morf4l1, ENSMUSG00000111666, Gm29139, Gk5, Tfdp2, Rnf7, Zbtb38, Armc8, Nck1, Topbp1, Dnajc13, ENSMUSG00000086296, Zmynd10, Hyal2,
Naa80, Rhoa, Tcta, Gm37475, Usp19, Nckipsd, Slc26a6, Uqcrc1, Pfkfb4, Gm38004, Dhx30, Elp6, Cnot10, Cmtm7, Cmtm8, Gpd1l, Stt3b, Acaa1b, Xylb, ENSMUSG00000111639, Ctnnb1, Gask1a, Cdcp1, Wdr13, Usp9x,
ENSMUSG00000083364, ENSMUSG00000082799, Slc25a5, Gm14549, Fmr1, ENSMUSG00000098736, Gm14765, Gk, Gm14762, Med12, Rnf128, Sat1, Eif1ax, Gm15201, Asb11, Gm37329, Mrpl15, Rgs20, ENSMUSG00000102706, Sntg1, Adhfe1, ENSMUSG00000079671, Sgk3, A830018L16Rik, Lactb2,
Eya1, Terf1, Sbspon, Stau2, Eloc, D030040B21Rik, Tmem70, Jph1, Gdap1, Gm5252, Efhc1, Tram2, Gm28287, Gsta3, Gm36949, ENSMUSG00000102766, Mir30a, Gm29107, Ogfrl1, Sdhaf4, ENSMUSG00000102495, Lmbrd1, Prim2, 1700001G17Rik, Zfp451,
Kansl3, Lman2l, Cnnm4, Cnnm3, Ankrd39, Gm18828, Gm38115, 4930594C11Rik, Txndc9, Rev1, Gm3617, Snord89, Creg2, ENSMUSG00000097083, Map4k4, Gm16894, ENSMUSG00000041878, Tgfbrap1, Gm29041, Gm26352, Wdr75, Gm18303, Slc40a1, ENSMUSG00000098249, Gm5253,
Nabp1, Gm37535, Gm28177, Gm31812, Stat1, Inpp1, Hibch, 1700019A02Rik, Ormdl1, Pms1, Gm28778, Asnsd1, Gm28551, Asdurf, Gm24251, Hecw2, Ankrd44, Sf3b1, Boll, Satb2, Maip1, Tyw5, Sgo2a, Aox4, Orc2,
Gm15834, Ndufb3, Hycc2, Gm28803, ENSMUSG00000099752, Gm25502, Fzd7, Bmpr2, Wdr12, Nbeal1, Raph1, ENSMUSG00000103215, Gm11600, Mdh1b, Ccnyl1, 2810408I11Rik, ENSMUSG00000102140, Plekhm3, Gm28845, Mreg, ENSMUSG00000093956, Smarcal1, Tns1, Tmbim1, Cnot9,
Usp37, Wnt10a, Cnppd1, Retreg2, Zfand2b, Ankzf1, Atg9a, Gm28294, Gmppa, Epha4, Gm28386, Rnf228, ENSMUSG00000099561, ENSMUSG00000067106, Gm37262, Cul3, Rhbdd1, ENSMUSG00000065055, ENSMUSG00000101784, Armc9, Gm28627, Ptma, Dis3l2, Eif4e2, Gigyf2,
ENSMUSG00000095281, Usp40, Gm52971, Ugt1a5, Gm15368, Dnajb3, Trpm8, Sh3bp4, Agap1, Ackr3, Gm36970, Mlph, Scly, Ilkap, Ndufa10, ENSMUSG00000100781, Dusp28, Rnpepl1, 5033417F24Rik, Aqp12, Mterf4, Gm28535, Ano7, Farp2, Bok,
Thap4, Atg4b, Ing5, Slco4c1, Gin1, Cdh20, Relch, Pign, Kdsr, Serpinb12, ENSMUSG00000096241, Dsel, Tsn, Nifk, Gm23497, Ralb, Epb41l5, Dbi, 3110009E18Rik, Ccdc93, Ddx18, Gm37551, ENSMUSG00000099574, Gpr39, Gm38301,
Tmem163, Rab3gap1, ENSMUSG00000099760, Ubxn4, Lct, Gm38330, AA986860, Gm28857, Dyrk3, Nucks1, Elk4, Slc60a1, Cdk18, Gm29629, Dstyk, Gm37368, Btg2, Gm38140, Tmem183a, Cyb5r1, ENSMUSG00000101955, Kdm5b, Rnpep, Ipo9, Csrp1,
Tmem9, Gm4258, Gm37080, Gm18553, Cfh, Glrx2, Rgs2, Rgs13, ENSMUSG00000101661, ENSMUSG00000096851, Gm8947, Swt1, Trmt1l, Rnf2, Apobec4, Gm28792, Shcbp1l, Rgs8, Rnasel, Gm38038, Cep350, ENSMUSG00000102833, Tor1aip1, Tor1aip2, Angptl1,
Brinp2, 4930523C07Rik, ENSMUSG00000104111, Rabgap1l, Pigc, Gm38304, Gm22671, Rpsa-ps1, Ntmt2, Kifap3, Slc19a2, Ccdc181, Nme7, Blzf1, Atp1b1, Gm32391, Xcl1, ENSMUSG00000102363, Pou2f1, Gm26665, Ildr2, Tmco1, Aldh9a1, Lrrc52, Lmx1a,
Gm37502, Olfml2b, Atf6, ENSMUSG00000053925, ENSMUSG00000099119, Mpz, Sdhc, B4galt3, Ppox, ENSMUSG00000088291, Vangl2, Ncstn, Copa, Tagln2, ENSMUSG00000088813, Fh1, ENSMUSG00000103634, Sdccag8, Cep170, Gm37106, Zbtb18, Gm26801, ENSMUSG00000102432, Adss2, Cox20,
ENSMUSG00000086350, Sccpdh, Ahctf1, ENSMUSG00000073486, Gm31728, Gm38293, H3f3a, H3f3aos, Sde2, Gm37406, Nvl, Cnih4, Lbr, Srp9, Tlr5, Taf1a, Dusp10, 1700056E22Rik, Gm37223, Bpnt1, Eprs1, ENSMUSG00000097261, Tgfb2, Gm29491, Rrp15,
ENSMUSG00000097784, Gm3809, ENSMUSG00000104394, Gm25095, Kcnk2, ENSMUSG00000104507, Rps6kc1, D730003I15Rik, Ppp2r5a, Slc30a1, 1700034H15Rik, ENSMUSG00000102915, Utp25, Irf6, A130010J15Rik, G0s2, Gm37650, Mir205, ENSMUSG00000103597, Plekhg1, Zbtb2, Gm16153, Katna1, Ppil4, Ginm1,
Sash1, Rab32, Shprh, Sf3b5, Fuca2, Adat2, Pex3, ENSMUSG00000111888, Gm40604, Gm47760, ENSMUSG00000091367, Abracl, Reps1, Tnfaip3, Gm48563, Map7, Rpl32l, Bclaf1, ENSMUSG00000069713, Ahi1, Gm33728, Hbs1l, ENSMUSG00000090535, Gm26528, Tbpl1,
LOC139637970, Gm47634, Vnn3, Taar5, ENSMUSG00000087400, Akap7, ENSMUSG00000089048, L3mbtl3, Arhgap18, Gm18903, Gm48215, Cenpw, Trmt11, Ncoa7, Rwdd1, Gm48045, Tspyl1, Hdac2, ENSMUSG00000111358, ENSMUSG00000111355, Slc60a2c, Slc16a10, Amd1, Ddo, Mettl24,
Fig4, Ak9, Zbtb24, Smpd2, Ppil6, Foxo3, Snx3, Ostm1, Bend3, Cd24a, F930017D23Rik, Prdm1, Gm47388, Grik2, Gm48123, Ascc3, Rfx6, Gm23906, Gm47644, ENSMUSG00000112332, Mcm9, Fam184a, Man1a, Gm16998, Hsf2,
4930467K11Rik, Serinc1, Smpdl3a, Duxf3, Ranbp2, P4ha1, Gm17148, Dnajb12, Psap, Vsir, Tbata, Lrrc20, Tysnd1, Fam241b, Ddx50, Gm25862, Hnrnph3, Pbld2, Ctnna3, ENSMUSG00000112267, Gm31763, 4930545H06Rik, Mrln, Bicc1, Cisd1,
Ipmk, Gm46234, Adora2a, Upb1, Cabin1, Gstt2, Mmp11, Chchd10, Pcnt, Mcm3ap, Ybey, Lss, Col6a1, ENSMUSG00000112773, Slc19a1, Col18a1, Sumo3, Krtap12-20, Krtap10-35, 1700009J07Rik, Pfkl, ENSMUSG00000112662, Trappc10, Rrp1, ENSMUSG00000112623,
Syde1, ENSMUSG00000112021, Tpgs1, Bsg, Gm25794, Mir6910, Plppr3, Med16, ENSMUSG00000095023, Kiss1r, Tmem259, Abca7, Polr2e, Cbarp, Dazap1, Rps15, Tcf3, Abhd17a, Gm29093, Mknk2, Sf3a2, Plekhj1, Gadd45b, Gng7, Slc39a3,
Creb3l3, Map2k2, Zbtb7a, Pias4, Apba3, Cactin, Ncln, Tle5, Tle2, Gm15917, Gm10778, Hcfc2, 1500009L16Rik, 4930463O16Rik, Ric8b, Prdm4, Syn3, 1810014B01Rik, Hsp90b1, Ttc41, ENSMUSG00000092686, Washc3, Dram1, Arl1, Gm4925,
Anks1b, Ikbip, Apaf1, Rmst, Gm49783, Cfap54, Cdk17, Tmcc3, Tmcc3os, Cep83, Cep83os, Plxnc1, Gm29684, Gm48880, Mrpl42, Ube2n, Eea1, ENSMUSG00000112354, Gm6859, Poc1b, LOC118567817, Ccdc59, Mettl25, Lin7a, Nap1l1,
Phlda1, Gm19005, Gm47866, Tspan8, Kcnmb4, Kcnmb4os2, Gm49344, Cnot2, Gm31593, Myrfl, Cct2, Cpsf6, Gm9002, Cpm, Slc35e3, ENSMUSG00000112470, Gm47434, Llph, 9230105E05Rik, Hmga2, ENSMUSG00000112716, Wif1, Gm10741, ENSMUSG00000112871, Tbc1d30,
Gm48591, Xpot, Usp15, ENSMUSG00000099088, Gm4129, Slc16a7, Ctdsp2, Avil, Eef1akmt3, Marchf9, Tspan31, A730063M14Rik, Mars1, ENSMUSG00000098057, Gli1, Nxph4, Stat6, Rdh1, Rdh16f1, Rdh16, Rbms2, Timeless, Cnpy2, Coq10a, Nabp2
